GO term: delayed rectifier potassium channel activity
Species: Bos taurus
Database: Gene Ontology annotations
Description: Enables the transmembrane transfer of a potassium ion by a delayed rectifying voltage-gated channel. A delayed rectifying current-voltage relation is one where channel activation kinetics are time-dependent, and inactivation is slow.
Identifier: GO:0005251
Parent terms: is a voltage-gated potassium channel activity
Aspect: molecular function
Evidence codes: IBA biological aspect of ancestor; IEA electronic annotation; ISS sequence or structural similarity

Genes annotated directly (5):
- KCNA5 (potassium voltage-gated channel subfamily A member 5): enables, IBA; IEA
- KCNA6 (potassium voltage-gated channel subfamily A member 6): enables, IBA; IEA
- KCNB2 (potassium voltage-gated channel subfamily B member 2): enables, ISS
- KCNH1 (potassium voltage-gated channel subfamily H member 1): enables, ISS; IBA; IEA
- KCNQ1 (potassium voltage-gated channel subfamily Q member 1): contributes to, IEA

Genes annotated directly: enables, IEA (4):
- KCNH8 (potassium voltage-gated channel subfamily H member 8)
- KCNB1 (potassium voltage-gated channel subfamily B member 1)
- KCNH5 (potassium voltage-gated channel subfamily H member 5)
- KCNH2 (potassium voltage-gated channel subfamily H member 2)

Genes annotated directly: enables, IBA (6):
KCNA10, KCNA2, KCNA4, KCNA7, KCNC1, KCNC3
